BCLAF3 (Homo sapiens): relations recorded in MSigDB transcription factor motif sets

BCLAF3 has its expression controlled by FOXC1; FOXD1; FOXF2; FOXJ1; FOXO3; FOXO4; NR3C1; OR5I1; SPI1.